DHX8 (Homo sapiens): relations recorded in curated interaction databases

DHX8 interacts with AFF4 (BioGRID) [PMID 34079125]; AHCYL1 (IntAct/BioGRID) [PMID 26186194, 28514442, 33961781]; AHCYL2 (IntAct/BioGRID) [PMID 26186194, 28514442, 33961781]; AKAP17A (BioGRID) [PMID 34079125]; APBB1 (IntAct) [PMID 32814053]; AQR (IntAct/BioGRID) [PMID 26186194, 28502770, 28514442, 33961781]; ATF2 (BIND) [PMID 15546613]; BAG3 (BioGRID) [PMID 23824909]; BCAS2 (IntAct/BioGRID) [PMID 28502770, 33961781]; BCL6 (BIND) [PMID 15531890, 15577913]; BCLAF1 (BioGRID) [PMID 34079125]; BCOR (BioGRID) [PMID 34079125]; BLM (BioGRID) [PMID 34079125]; BMI1 (IntAct) [PMID 34316702]; BUB1B (BioGRID) [PMID 23345399]; BUD13 (BioGRID) [PMID 34079125]; BUD31 (IntAct) [PMID 28502770]; C1orf35 (BioGRID) [PMID 34079125]; C9orf78 (BioGRID) [PMID 34079125, 35241646]; CACTIN (IntAct/BioGRID) [PMID 26186194, 28514442, 33961781, 34079125]; CAND1 (IntAct/BioGRID) [PMID 21145461]; CASC3 (IntAct) [PMID 28502770]; CASZ1 (BioGRID) [PMID 34079125]; CBX3 (BioGRID) [PMID 34079125]; CCDC12 (IntAct/BioGRID) [PMID 26186194, 28514442, 33961781, 34079125].
DHX8 interacts with CCDC137 (BioGRID) [PMID 33961781]; CCNK (BioGRID) [PMID 34079125]; CD2BP2 (BioGRID) [PMID 28561026]; CDC40 (IntAct/BioGRID) [PMID 26186194, 28502770, 28514442, 33961781]; CDC5L (IntAct/BioGRID) [PMID 26186194, 28502770, 29395067, 34079125]; CDC73 (BioGRID) [PMID 34079125]; CDK11A (BioGRID) [PMID 34079125]; CDK12 (BioGRID) [PMID 34079125]; CDK13 (BioGRID) [PMID 34079125]; CDX1 (IntAct/BioGRID) [PMID 28514442]; CHCHD10 (IntAct/BioGRID) [PMID 28514442, 33961781]; CHD1 (BioGRID) [PMID 34079125]; CHD4 (BioGRID) [PMID 32744500]; CHERP (IntAct/BioGRID) [PMID 22365833, 34079125]; CIT (BioGRID) [PMID 31586073]; CLASRP (BioGRID) [PMID 34079125]; COIL (BioGRID) [PMID 34079125]; CPSF6 (BioGRID) [PMID 34079125, 35271311]; CRNKL1 (IntAct/BioGRID) [PMID 22939629, 26186194, 28502770, 28514442, 33961781, 34079125]; CTNNB1 (BIND) [PMID 15304487]; CTR9 (BioGRID) [PMID 34079125]; CUL3 (IntAct/BioGRID) [PMID 21145461]; CWC15 (IntAct/BioGRID) [PMID 28502770, 34079125]; CWC22 (IntAct) [PMID 28502770]; CWC25 (BioGRID) [PMID 34079125].
DHX8 interacts with CWC27 (BioGRID) [PMID 34079125]; CWF19L2 (BioGRID) [PMID 34079125]; DDRGK1 (BioGRID) [PMID 32807901]; DDX18 (BioGRID) [PMID 34079125]; DDX23 (BioGRID) [PMID 34079125]; DDX41 (IntAct/BioGRID) [PMID 25920683, 34079125]; DDX42 (BioGRID) [PMID 34079125]; DDX46 (BioGRID) [PMID 34079125]; DDX59 (BioGRID) [PMID 34079125]; DHX16 (BioGRID) [PMID 34079125]; DHX34 (BioGRID) [PMID 33961781]; DHX38 (BioGRID) [PMID 34079125]; DHX40 (BioGRID) [PMID 34079125]; DLST (IntAct/BioGRID) [PMID 29128334]; DOT1L (BioGRID) [PMID 34079125, 35850772]; DPH6 (BioGRID) [PMID 33961781]; E2F1 (BIND) [PMID 10766737, 11799066, 11799067]; E2F2 (BIND) [PMID 10766737]; E2F3 (BIND) [PMID 10766737]; E2F4 (BIND) [PMID 10766737, 11799066, 11799067, 15525513, 15782160]; EAPP (BioGRID) [PMID 28561026]; ECT2 (BioGRID) [PMID 31586073]; EFTUD2 (IntAct) [PMID 28502770]; EIF4A3 (IntAct) [PMID 28502770]; EIF5A (BioGRID) [PMID 35831314].
DHX8 interacts with ELOA (BioGRID) [PMID 34079125]; ENO1 (BioGRID) [PMID 22658674]; ERH (BioGRID) [PMID 34079125]; ESR1 (BIND/IntAct/BioGRID) [PMID 15304487, 31527615]; ESR2 (BioGRID) [PMID 29509190]; ESS2 (BioGRID) [PMID 34079125]; ETS2 (BIND) [PMID 12637547]; FAM50A (BioGRID) [PMID 34079125]; FGF13 (BioGRID) [PMID 33961781]; FIP1L1 (BioGRID) [PMID 34079125]; FLNA (IntAct/BioGRID) [PMID 30021884]; FNBP4 (BioGRID) [PMID 34079125]; FTSJ3 (BioGRID) [PMID 26186194]; GPALPP1 (BioGRID) [PMID 34079125]; GPATCH1 (BioGRID) [PMID 34079125]; GPATCH4 (BioGRID) [PMID 34079125]; GPATCH8 (BioGRID) [PMID 34079125]; H1-1 (BioGRID) [PMID 33961781]; H1-4 (BioGRID) [PMID 33961781]; H1-5 (BioGRID) [PMID 33961781]; H1-6 (IntAct/BioGRID) [PMID 28514442, 33961781]; H2BC10 (BioGRID) [PMID 34079125]; H2BC4 (BioGRID) [PMID 34079125]; H2BC6 (BioGRID) [PMID 34079125]; H2BC7 (BioGRID) [PMID 34079125].
DHX8 interacts with H2BC8 (BioGRID) [PMID 34079125]; H3-3A (BioGRID) [PMID 36089195]; H3-3B (BioGRID) [PMID 36089195]; H3C1 (BioGRID) [PMID 36089195]; H3C10 (BioGRID) [PMID 36089195]; H3C11 (BioGRID) [PMID 36089195]; H3C12 (BioGRID) [PMID 36089195]; H3C2 (BioGRID) [PMID 36089195]; H3C3 (BioGRID) [PMID 36089195]; H3C4 (BioGRID) [PMID 36089195]; H3C6 (BioGRID) [PMID 36089195]; H3C7 (BioGRID) [PMID 36089195]; H3C8 (BioGRID) [PMID 36089195]; H4C1 (BioGRID) [PMID 30804502]; H4C11 (BioGRID) [PMID 30804502]; H4C12 (BioGRID) [PMID 30804502]; H4C13 (BioGRID) [PMID 30804502]; H4C14 (BioGRID) [PMID 30804502]; H4C15 (BioGRID) [PMID 30804502]; H4C16 (BioGRID) [PMID 30804502]; H4C2 (BioGRID) [PMID 30804502]; H4C3 (BioGRID) [PMID 30804502]; H4C4 (BioGRID) [PMID 30804502]; H4C5 (BioGRID) [PMID 30804502]; H4C6 (BioGRID) [PMID 30804502].
DHX8 interacts with H4C8 (BioGRID) [PMID 30804502]; H4C9 (BioGRID) [PMID 30804502]; HABP4 (BioGRID) [PMID 28695742]; HNF4A (BIND) [PMID 14988562]; HNRNPC (BioGRID) [PMID 33961781]; IFI16 (BioGRID) [PMID 25693804]; IK (BioGRID) [PMID 34079125]; INTS4 (BioGRID) [PMID 34079125]; ISY1 (IntAct/BioGRID) [PMID 22365833, 26186194, 28514442, 33961781]; JMJD6 (IntAct/BioGRID) [PMID 26186194, 28514442, 33961781]; JUN (BIND/IntAct) [PMID 15546613, 25609649]; KANSL1 (BioGRID) [PMID 22939629]; KIF14 (BioGRID) [PMID 31586073]; LENG8 (BioGRID) [PMID 34079125]; LIN28A (BioGRID) [PMID 24778252, 33961781]; LRWD1 (BioGRID) [PMID 34079125]; LUC7L2 (BioGRID) [PMID 34133714]; LUC7L3 (BioGRID) [PMID 34079125]; MAGEB2 (BioGRID) [PMID 33961781]; MAGOH (IntAct) [PMID 23084401]; MAGOHB (IntAct) [PMID 28502770]; MAP1LC3A (IntAct) [PMID 20562859]; MAPKAPK2 (BioGRID) [PMID 33961781]; MBD2 (BIND) [PMID 14633992]; MEN1 (BioGRID) [PMID 35850772].
DHX8 interacts with MFAP1 (IntAct/BioGRID) [PMID 22365833, 34079125]; MORC1 (BioGRID) [PMID 33961781]; MORC2 (IntAct/BioGRID) [PMID 26186194, 28514442, 33961781, 34079125]; MOV10 (BioGRID) [PMID 22658674]; MTREX (BioGRID) [PMID 34079125]; MYPN (BioGRID) [PMID 22939629]; NCBP3 (IntAct) [PMID 32960270]; NCOA3 (BIND) [PMID 15788656]; NCOR1 (BIND) [PMID 15531890, 15788656]; NCOR2 (BIND) [PMID 15531890]; NKAP (IntAct/BioGRID) [PMID 22365833, 33961781]; NKAPD1 (IntAct/BioGRID) [PMID 26186194, 28514442, 33961781, 34079125]; NKTR (BioGRID) [PMID 34079125]; NOP2 (BioGRID) [PMID 26186194]; NOTCH1 (IntAct/BioGRID) [PMID 23022380]; NSRP1 (BioGRID) [PMID 34079125]; NTRK1 (BioGRID) [PMID 25921289]; NUDCD1 (IntAct/BioGRID) [PMID 25036637, 26186194, 28514442, 33961781, 34079125]; NUDT21 (BioGRID) [PMID 34079125]; NUP43 (BioGRID) [PMID 37689310]; NUP50 (BioGRID) [PMID 34079125]; NXF1 (BioGRID) [PMID 22658674, 29395067]; OBSL1 (BioGRID) [PMID 24711643]; ODF2 (IntAct) [PMID 35709258]; PAF1 (BioGRID) [PMID 34079125].
DHX8 interacts with PAXBP1 (BioGRID) [PMID 34079125]; PCF11 (BioGRID) [PMID 34079125]; PHF5A (BioGRID) [PMID 22939629]; PHRF1 (BioGRID) [PMID 34079125]; PINK1 (BioGRID) [PMID 31300519]; PLRG1 (IntAct/BioGRID) [PMID 28502770, 34079125]; PNISR (BioGRID) [PMID 34079125]; PNN (IntAct/BioGRID) [PMID 28514442, 34079125]; POLDIP3 (BioGRID) [PMID 34079125]; POLR1B (BioGRID) [PMID 22939629]; PPIE (IntAct/BioGRID) [PMID 27684187, 28514442, 33961781]; PPIL1 (IntAct) [PMID 28502770]; PPIL2 (BioGRID) [PMID 34079125]; PPIL4 (BioGRID) [PMID 34079125]; PRC1 (BioGRID) [PMID 31586073]; PRCC (BioGRID) [PMID 34079125]; PRKN (BioGRID) [PMID 35509820]; PRKRIP1 (IntAct) [PMID 28502770]; PRP4K (BioGRID) [PMID 34079125]; PRPF19 (IntAct/BioGRID) [PMID 26344197, 28502770, 33961781]; PRPF3 (BioGRID) [PMID 34079125]; PRPF38A (IntAct/BioGRID) [PMID 22365833]; PRPF40A (IntAct/BioGRID) [PMID 22365833, 34079125]; PRPF6 (BioGRID) [PMID 34079125]; PRPF8 (IntAct/BioGRID) [PMID 28502770, 28515276].
DHX8 interacts with PURG (BioGRID) [PMID 33961781]; RBBP6 (BioGRID) [PMID 34079125]; RBL2 (BIND) [PMID 10766737, 15525513, 15861133]; RBM10 (BioGRID) [PMID 34079125]; RBM15 (BioGRID) [PMID 34079125]; RBM17 (BioGRID) [PMID 34079125]; RBM22 (IntAct) [PMID 28502770]; RBM25 (BioGRID) [PMID 34079125]; RBM26 (BioGRID) [PMID 34079125]; RBM27 (BioGRID) [PMID 34079125]; RBM28 (BioGRID) [PMID 26186194]; RBM39 (BioGRID) [PMID 28302793]; RBM41 (BioGRID) [PMID 34079125]; RBM5 (BioGRID) [PMID 34079125]; RBM6 (BioGRID) [PMID 34079125]; RBM7 (IntAct/BioGRID) [PMID 22365833]; RBM8A (IntAct) [PMID 28502770]; RBMX (BioGRID) [PMID 34079125]; RBMX2 (IntAct/BioGRID) [PMID 22365833, 26186194, 34079125]; RNPS1 (BioGRID) [PMID 33961781, 34079125]; RPL10A (BioGRID) [PMID 26186194]; RPL13A (BioGRID) [PMID 33961781]; RPL14 (BioGRID) [PMID 33961781]; RPL15 (BioGRID) [PMID 26186194]; RPL17 (BioGRID) [PMID 33961781].
DHX8 interacts with RPL18A (IntAct/BioGRID) [PMID 28514442]; RPL19 (BioGRID) [PMID 33961781]; RPL26 (BioGRID) [PMID 26186194]; RPL26L1 (IntAct/BioGRID) [PMID 26186194, 28514442, 33961781]; RPL3 (BioGRID) [PMID 33961781]; RPL31 (BioGRID) [PMID 33961781, 34079125]; RPL32 (BioGRID) [PMID 26186194]; RPL36 (BioGRID) [PMID 33961781]; RPL36AL (IntAct/BioGRID) [PMID 26186194, 28514442, 33961781]; RPL5 (BioGRID) [PMID 26186194, 33961781]; RPL6 (BioGRID) [PMID 33961781]; RPL8 (BioGRID) [PMID 33961781]; RPRD2 (BioGRID) [PMID 34079125]; RPS3 (BioGRID) [PMID 33961781]; RPS8 (BioGRID) [PMID 33961781]; RSBN1 (BioGRID) [PMID 34079125]; RSBN1L (BioGRID) [PMID 34079125]; RSL1D1 (BioGRID) [PMID 26186194]; RSRC2 (BioGRID) [PMID 34079125]; RTF1 (BioGRID) [PMID 34079125]; SAFB (BioGRID) [PMID 34079125]; SALL2 (BioGRID) [PMID 34079125]; SAP18 (BioGRID) [PMID 34079125]; SAP30BP (IntAct/BioGRID) [PMID 22365833, 34079125]; SART1 (BioGRID) [PMID 34079125].
DHX8 interacts with SCAF1 (BioGRID) [PMID 34079125]; SCAF11 (BioGRID) [PMID 34079125]; SERBP1 (BioGRID) [PMID 28695742]; SETD2 (BioGRID) [PMID 34079125]; SFSWAP (BioGRID) [PMID 34079125]; SHMT2 (BioGRID) [PMID 22658674]; SIRT7 (BioGRID) [PMID 22586326]; SLFN11 (BioGRID) [PMID 33536335]; SLTM (BioGRID) [PMID 34079125]; SLU7 (IntAct/BioGRID) [PMID 28502770, 34079125]; SMAD2 (IntAct/BioGRID) [PMID 18729074]; SMAD3 (IntAct/BioGRID) [PMID 18729074]; SNIP1 (IntAct/BioGRID) [PMID 26186194, 28514442]; SNRNP200 (IntAct/BioGRID) [PMID 28502770, 34079125]; SNRNP40 (IntAct/BioGRID) [PMID 28502770, 37689310]; SNRNP70 (BioGRID) [PMID 29802200]; SNRPA (BioGRID) [PMID 35271311]; SNRPA1 (IntAct) [PMID 28502770]; SNRPB (IntAct/BioGRID) [PMID 28502770, 35271311]; SNRPB2 (IntAct/BioGRID) [PMID 28502770, 33961781]; SNRPC (BioGRID) [PMID 35271311]; SNRPD1 (IntAct/BioGRID) [PMID 28502770, 34079125]; SNRPD2 (IntAct/BioGRID) [PMID 28502770, 34079125]; SNRPD3 (IntAct) [PMID 28502770]; SNRPE (IntAct) [PMID 28502770].
DHX8 interacts with SNRPF (IntAct) [PMID 28502770]; SNRPG (IntAct) [PMID 28502770]; SNW1 (IntAct/BioGRID) [PMID 20467437, 26186194, 28502770, 28514442, 33961781, 34079125]; SON (BioGRID) [PMID 34079125]; SPEN (BioGRID) [PMID 34079125]; SRC (BIND) [PMID 15788656]; SRPK1 (IntAct/BioGRID) [PMID 23602568, 26186194, 28514442, 33961781, 34079125]; SRPK2 (IntAct/BioGRID) [PMID 23602568, 26186194, 33961781, 34079125]; SRRM1 (BioGRID) [PMID 34079125]; SRRM2 (IntAct/BioGRID) [PMID 28502770, 34079125]; SRSF1 (BioGRID) [PMID 33961781]; SRSF11 (BioGRID) [PMID 34079125]; SRSF4 (BioGRID) [PMID 33961781]; SRSF6 (BioGRID) [PMID 33961781]; SRSF7 (BioGRID) [PMID 33961781]; STAU1 (BioGRID) [PMID 30948266, 36232890]; STEEP1 (BioGRID) [PMID 33961781]; SUGP1 (BioGRID) [PMID 34079125]; SYF2 (IntAct/BioGRID) [PMID 28502770, 28514442, 33961781]; SYMPK (BioGRID) [PMID 34079125]; TAF1 (BIND) [PMID 15988478]; TAF9 (BioGRID) [PMID 22939629]; TASOR (BioGRID) [PMID 34079125]; TCERG1 (BioGRID) [PMID 34079125]; TCF20 (BioGRID) [PMID 34079125].
DHX8 interacts with TERF2IP (BioGRID) [PMID 34079125]; TFIP11 (BioGRID) [PMID 34079125]; THOC1 (IntAct/BioGRID) [PMID 22365833]; THRAP3 (BioGRID) [PMID 34079125]; TLK2 (IntAct) [PMID 33323470]; TNPO3 (BioGRID) [PMID 35271311]; TOP1 (BioGRID) [PMID 35271311]; TRIM25 (BioGRID) [PMID 29117863]; TRIM28 (BioGRID) [PMID 29955894]; TRIM67 (BioGRID) [PMID 36215168]; TSSC4 (BioGRID) [PMID 28561026]; TTC14 (BioGRID) [PMID 34079125]; TUBG1 (BioGRID) [PMID 34079125]; U2SURP (BioGRID) [PMID 34079125]; UBC (BioGRID) [PMID 35263596]; USP12 (IntAct/BioGRID) [PMID 19615732]; USP48 (BioGRID) [PMID 36607699]; VIRMA (BioGRID) [PMID 29507755, 34079125]; WAC (BioGRID) [PMID 34079125]; WBP11 (BioGRID) [PMID 34079125]; WDR33 (BioGRID) [PMID 34079125]; WDR83 (BioGRID) [PMID 34079125]; WRN (BioGRID) [PMID 34079125]; XAB2 (IntAct/BioGRID) [PMID 26186194, 28502770, 28514442, 33961781, 34079125]; XRCC6 (BioGRID) [PMID 30585729].
DHX8 interacts with XRN2 (BioGRID) [PMID 24778252, 34079125]; YJU2 (BioGRID) [PMID 34079125]; YLPM1 (BioGRID) [PMID 34079125]; ZC3H11A (BioGRID) [PMID 33961781]; ZC3H13 (BioGRID) [PMID 34079125]; ZC3H14 (BioGRID) [PMID 34079125]; ZC3H18 (BioGRID) [PMID 34079125]; ZCCHC10 (IntAct/BioGRID) [PMID 22365833, 33961781]; ZFC3H1 (BioGRID) [PMID 34079125]; ZNF318 (BioGRID) [PMID 34079125]; ZNF346 (BioGRID) [PMID 33961781]; ZNF451 (BioGRID) [PMID 34079125]; ZNF638 (BioGRID) [PMID 34079125]; ZNF830 (BioGRID) [PMID 34079125]; ZRANB1 (BioGRID) [PMID 35944360]; ZRANB2 (BioGRID) [PMID 34079125].
DHX8 is in a complex with ACIN1 (CORUM) [PMID 12226669]; ALYREF (CORUM) [PMID 11991638, 12226669]; AQR (CORUM) [PMID 11991638, 12226669]; BCAS2 (CORUM) [PMID 12226669]; BUD13 (CORUM) [PMID 12226669]; BUD31 (CORUM) [PMID 12226669]; CACTIN (CORUM) [PMID 11991638, 12226669]; CD2BP2 (CORUM) [PMID 12226669]; CDC40 (CORUM) [PMID 11991638, 12226669]; CDC5L (CORUM) [PMID 11991638, 12226669]; CDK12 (CORUM) [PMID 12226669]; CFAP20 (CORUM) [PMID 12226669]; CIRBP (CORUM) [PMID 12226669]; CPSF6 (CORUM) [PMID 12226669]; CRNKL1 (CORUM) [PMID 11991638, 12226669]; CTNNBL1 (CORUM) [PMID 12226669]; CWC15 (CORUM) [PMID 11991638, 12226669]; CWC22 (CORUM) [PMID 11991638, 12226669]; CWC27 (CORUM) [PMID 11991638]; DDX17 (CORUM) [PMID 12226669]; DDX23 (CORUM) [PMID 11991638, 12226669]; DDX39B (CORUM) [PMID 12226669]; DDX3X (CORUM) [PMID 12226669]; DDX41 (CORUM) [PMID 11991638, 12226669]; DDX46 (CORUM) [PMID 12226669].
DHX8 is in a complex with DDX5 (CORUM) [PMID 11991638, 12226669]; DHX15 (CORUM) [PMID 12226669]; DHX16 (CORUM) [PMID 12226669]; DHX35 (CORUM) [PMID 11991638]; DHX38 (CORUM) [PMID 11991638, 12226669]; DHX9 (CORUM) [PMID 12226669]; DNAJC8 (CORUM) [PMID 12226669]; EFTUD2 (CORUM) [PMID 11991638, 12226669]; EIF4A3 (CORUM) [PMID 11991638, 12226669]; ESS2 (CORUM) [PMID 11991638, 12226669]; FRG1 (CORUM) [PMID 11991638]; GPATCH1 (CORUM) [PMID 11991638]; HNRNPA1 (CORUM) [PMID 11991638]; HNRNPA2B1 (CORUM) [PMID 11991638]; HNRNPA3 (CORUM) [PMID 11991638]; HNRNPC (CORUM) [PMID 11991638]; HNRNPF (CORUM) [PMID 11991638]; HNRNPH1 (CORUM) [PMID 11991638]; HNRNPK (CORUM) [PMID 11991638]; HNRNPM (CORUM) [PMID 11991638]; HNRNPR (CORUM) [PMID 11991638]; HNRNPU (CORUM) [PMID 11991638]; HTATSF1 (CORUM) [PMID 12226669]; IGF2BP3 (CORUM) [PMID 12226669]; IK (CORUM) [PMID 12226669].
DHX8 is in a complex with ISY1 (CORUM) [PMID 11991638, 12226669]; LSM2 (CORUM) [PMID 11991638, 12226669]; LSM3 (CORUM) [PMID 11991638, 12226669]; LSM4 (CORUM) [PMID 12226669]; LSM6 (CORUM) [PMID 12226669]; LSM7 (CORUM) [PMID 12226669]; LUC7L3 (CORUM) [PMID 12226669]; MAGOH (CORUM) [PMID 11991638, 12226669]; MFAP1 (CORUM) [PMID 12226669]; MOV10 (CORUM) [PMID 12226669]; MTREX (CORUM) [PMID 11991638, 12226669]; NCBP1 (CORUM) [PMID 12226669]; NCBP2 (CORUM) [PMID 12226669]; NUDT21 (CORUM) [PMID 12226669]; PABPC1 (CORUM) [PMID 11991638, 12226669]; PAXBP1 (CORUM) [PMID 12226669]; PLRG1 (CORUM) [PMID 11991638, 12226669]; PNN (CORUM) [PMID 11991638]; PPIE (CORUM) [PMID 11991638, 12226669]; PPIH (CORUM) [PMID 12226669]; PPIL1 (CORUM) [PMID 11991638, 12226669]; PPIL2 (CORUM) [PMID 12226669]; PPIL3 (CORUM) [PMID 11991638, 12226669]; PPM1G (CORUM) [PMID 12226669]; PPWD1 (CORUM) [PMID 11991638, 12226669].
DHX8 is in a complex with PRP4K (CORUM) [PMID 11991638, 12226669]; PRPF18 (CORUM) [PMID 12226669]; PRPF19 (CORUM) [PMID 11991638, 12226669]; PRPF3 (CORUM) [PMID 12226669]; PRPF31 (CORUM) [PMID 12226669]; PRPF4 (CORUM) [PMID 12226669]; PRPF40A (CORUM) [PMID 12226669]; PRPF6 (CORUM) [PMID 11991638, 12226669]; PRPF8 (CORUM) [PMID 11991638, 12226669]; PUF60 (CORUM) [PMID 12226669]; RALY (CORUM) [PMID 11991638]; RBM15 (CORUM) [PMID 12226669]; RBM17 (CORUM) [PMID 12226669]; RBM22 (CORUM) [PMID 11991638, 12226669]; RBM25 (CORUM) [PMID 12226669]; RBM39 (CORUM) [PMID 12226669]; RBM8A (CORUM) [PMID 11991638, 12226669]; RBMX (CORUM) [PMID 11991638]; RNPS1 (CORUM) [PMID 12226669]; SART1 (CORUM) [PMID 11991638, 12226669]; SF1 (CORUM) [PMID 12226669]; SF3A1 (CORUM) [PMID 11991638, 12226669]; SF3A2 (CORUM) [PMID 11991638, 12226669]; SF3A3 (CORUM) [PMID 11991638, 12226669]; SF3B1 (CORUM) [PMID 11991638, 12226669].
DHX8 is in a complex with SF3B2 (CORUM) [PMID 11991638, 12226669]; SF3B3 (CORUM) [PMID 11991638, 12226669]; SF3B4 (CORUM) [PMID 12226669]; SF3B6 (CORUM) [PMID 12226669]; SLU7 (CORUM) [PMID 11991638, 12226669]; SMNDC1 (CORUM) [PMID 12226669]; SMU1 (CORUM) [PMID 12226669]; SNRNP200 (CORUM) [PMID 11991638, 12226669]; SNRNP27 (CORUM) [PMID 12226669]; SNRNP40 (CORUM) [PMID 11991638, 12226669]; SNRNP70 (CORUM) [PMID 12226669]; SNRPA (CORUM) [PMID 12226669]; SNRPA1 (CORUM) [PMID 11991638, 12226669]; SNRPB (CORUM) [PMID 11991638, 12226669]; SNRPB2 (CORUM) [PMID 11991638, 12226669]; SNRPC (CORUM) [PMID 12226669]; SNRPD1 (CORUM) [PMID 11991638, 12226669]; SNRPD2 (CORUM) [PMID 11991638, 12226669]; SNRPD3 (CORUM) [PMID 11991638, 12226669]; SNRPE (CORUM) [PMID 11991638, 12226669]; SNRPF (CORUM) [PMID 11991638, 12226669]; SNRPG (CORUM) [PMID 11991638, 12226669]; SNU13 (CORUM) [PMID 12226669]; SNW1 (CORUM) [PMID 11991638, 12226669]; SPEN (CORUM) [PMID 12226669].
DHX8 is in a complex with SRRM1 (CORUM) [PMID 11991638, 12226669]; SRRM2 (CORUM) [PMID 11991638, 12226669]; SRRT (CORUM) [PMID 12226669]; SRSF1 (CORUM) [PMID 11991638, 12226669]; SRSF11 (CORUM) [PMID 12226669]; SRSF2 (CORUM) [PMID 12226669]; SRSF3 (CORUM) [PMID 12226669]; SRSF4 (CORUM) [PMID 12226669]; SRSF5 (CORUM) [PMID 12226669]; SRSF6 (CORUM) [PMID 12226669]; SRSF7 (CORUM) [PMID 12226669]; SRSF9 (CORUM) [PMID 12226669]; SYF2 (CORUM) [PMID 11991638, 12226669]; SYNCRIP (CORUM) [PMID 11991638]; TCERG1 (CORUM) [PMID 12226669]; TFIP11 (CORUM) [PMID 11991638, 12226669]; THOC1 (CORUM) [PMID 12226669]; THOC2 (CORUM) [PMID 12226669]; THOC3 (CORUM) [PMID 12226669]; THOC5 (CORUM) [PMID 12226669]; THOC6 (CORUM) [PMID 12226669]; THOC7 (CORUM) [PMID 12226669]; TRA2B (CORUM) [PMID 12226669]; TRIR (CORUM) [PMID 12226669]; TXNL4A (CORUM) [PMID 12226669].
DHX8 is in a complex with U2AF1 (CORUM) [PMID 11991638, 12226669]; U2AF2 (CORUM) [PMID 12226669]; U2SURP (CORUM) [PMID 12226669]; USP39 (CORUM) [PMID 12226669]; VIRMA (CORUM) [PMID 12226669]; WBP11 (CORUM) [PMID 12226669]; WDR83 (CORUM) [PMID 11991638]; WTAP (CORUM) [PMID 12226669]; XAB2 (CORUM) [PMID 11991638, 12226669]; ZCCHC8 (CORUM) [PMID 11991638]; ZNF207 (CORUM) [PMID 12226669].